GO term: endothelial cell proliferation
Species: Sus scrofa
Database: Gene Ontology annotations
Description: The multiplication or reproduction of endothelial cells, resulting in the expansion of a cell population. Endothelial cells are thin flattened cells which line the inside surfaces of body cavities, blood vessels, and lymph vessels, making up the endothelium.
Identifier: GO:0001935
Parent terms: is a epithelial cell proliferation
Child terms with annotated genes: blood vessel endothelial cell proliferation involved in sprouting angiogenesis (1); vascular endothelial cell proliferation (1)
Aspect: biological process
Evidence codes: IBA biological aspect of ancestor; IEA electronic annotation

Genes annotated directly (1):
- TEK (TEK receptor tyrosine kinase): involved in, IBA

Genes annotated directly: involved in, IEA (6):
THAP1, LOXL2, CD34, LOC106504268, ERN1, NOX5

Further genes annotated to more specific terms (2):
- NRARP (NOTCH regulated ankyrin repeat protein)
- TGFBR1 (transforming growth factor beta receptor 1)
